protein serine kinase activity
Aspergillus nidulans FGSC A4, Gene Ontology annotations

Catalysis of the reactions: ATP + protein serine = ADP + protein serine phosphate.

Identifier: GO:0106310
Synonyms: protein-serine kinase activity
Parent terms: is a protein kinase activity
Aspect: molecular function
Evidence codes: EXP inferred from experiment; IBA biological aspect of ancestor; IEA electronic annotation; ISS sequence or structural similarity

Genes annotated directly (2):
- cmkA: enables, EXP PMID:2835766; EXP PMID:8898358; IEA
- ANIA_05815 (aurora family serine/threonine-protein kinase): enables, IBA

Genes annotated directly: enables, IEA (20):
plkA, sskB, kin1, ANIA_05973, pkcA, ANIA_06363, ANIA_05666, ANIA_07695, ANIA_01485, ste20, ptkA, cbk1, ANIA_08751, schA, tel1, mpkB, ANIA_08836, mpkC, ssn3, nimA

Genes annotated directly: enables, IEA; ISS (5):
sakA sepH atg1 bud32 nimX
